Phenotype: decreased microtubule sliding
Species: Schizosaccharomyces pombe
Database: PomBase single-locus phenotype annotations
Description: A cellular process phenotype in which the occurrence of microtubule sliding, i.e. movement of one microtubule along another microtubule, is decreased.
Identifier: FYPO:0007164
Parent terms: is a abnormal microtubule-based movement

Genes whose perturbation gives this phenotype (1):
- num1 (dynein-anchoring factor Num1): num1delta (deletion, microscopy) PMID:16585273
